Structure: cerebellum vermis lobule X
Species: Mus musculus
Database: Alliance of Genome Resources curated wild-type expression
Identifier: EMAPA:35234
Parent terms: is a cerebellum vermis lobule
Aspect: anatomical structure

Genes expressed here (11):
- Acp2 (acid phosphatase 2, lysosomal): (TS28, immunohistochemistry) PMID:23780826
- Aldoc (aldolase C, fructose-bisphosphate): (TS28, immunohistochemistry) PMID:23780826
- Calb1 (calbindin 1): (TS28, immunohistochemistry) PMID:38251865
- Cdkn1b (cyclin dependent kinase inhibitor 1B): (TS28, immunohistochemistry) PMID:25288019
- Cntn1 (contactin 1): (TS27, immunohistochemistry) PMID:25820347
- Epha4 (Eph receptor A4): (TS27, immunohistochemistry) PMID:10495276
- Epha5 (Eph receptor A5): (TS27, immunohistochemistry) PMID:10495276
- Fgf6 (fibroblast growth factor 6): (TS28, RNA in situ) PMID:19544582; (TS27, RNA in situ) PMID:19544582
- Foxp2 (forkhead box P2): (TS28, immunohistochemistry) PMID:21935935
- Plagl1 (pleiomorphic adenoma gene-like 1): (TS27, immunohistochemistry) PMID:21592321; (TS28, immunohistochemistry) PMID:21592321
- Sst (somatostatin): (TS28, immunohistochemistry) PMID:11780120
